Organism: Danio rerio
Source: Alliance of Genome Resources disease annotations
Evidence codes: IEA electronic annotation

Associated genes (2):
- ptpn11a (protein tyrosine phosphatase non-receptor type 11a): implicated via orthology, IEA based on PTPN11 (Hsa)
- ptpn11b (protein tyrosine phosphatase non-receptor type 11b): implicated via orthology, IEA based on PTPN11 (Hsa)

Disease: Noonan syndrome with multiple lentigines 1
A Noonan syndrome with multiple lentigines that has material basis in heterozygous mutation in the PTPN11 gene on chromosome 12q24.
Identifier: DOID:0080548
Synonyms: LEOPARD syndrome 1; LPRD1
Parent terms: is a Noonan syndrome with multiple lentigines
